Therapeutic Target Database, clinical trial target

Drugs by highest clinical status
Phase 3: LMT-X (modulator)


Target: Tau protein aggregation (TauA)
